GO term: fructose:sodium symporter activity
Species: Rattus norvegicus
Database: Gene Ontology annotations
Description: Enables the transfer of a solute or solutes from one side of a membrane to the other according to the reaction: D-fructose(out) + Na+(out) = D-fructose(in) + Na+(in).
Identifier: GO:0140930
Parent terms: is a fructose transmembrane transporter activity; is a carbohydrate:monoatomic cation symporter activity; is a solute:sodium symporter activity
Aspect: molecular function
Evidence codes: IBA biological aspect of ancestor; IEA electronic annotation; ISO sequence orthology

Genes annotated directly (1):
- Slc5a10 (solute carrier family 5 member 10): enables, IBA; IEA; ISO
